GO term: regulation of T cell chemotaxis
Species: Homo sapiens
Database: Gene Ontology annotations
Description: Any process that modulates the rate, frequency or extent of T cell chemotaxis. T cell chemotaxis is the directed movement of a T cell in response to an external stimulus.
Identifier: GO:0010819
Parent terms: is a regulation of lymphocyte chemotaxis; is a regulation of T cell migration
Regulates: regulates T cell chemotaxis
Child terms with annotated genes: positive regulation of T cell chemotaxis (12)
Aspect: biological process
Evidence codes: IDA direct assay

Genes annotated directly (1):
- CXCL10 (C-X-C motif chemokine ligand 10): involved in, IDA PMID:8608232

Further genes annotated to more specific terms (12):
CCR2 ADAM17 WNT5A STK39 OXSR1 CCL5 S100A7 ADAM10 WNK1 CCL21 XCL1 CXCL13
